microRNA set: GUGCAAA
Species: Mus musculus
Database: miEAA, miRBase Seed family mature

microRNAs (2):
- mmu-miR-19a-3p
- mmu-miR-19b-3p
